GO term: regulation of carbohydrate utilization
Species: Rattus norvegicus
Database: Gene Ontology annotations
Description: Any process that modulates the frequency, rate or extent of carbohydrate utilization.
Identifier: GO:0043610
Parent terms: is a regulation of response to nutrient levels
Regulates: regulates carbohydrate utilization
Aspect: biological process
Evidence codes: IDA direct assay; IMP mutant phenotype

Genes annotated directly (1):
- Mtor (mechanistic target of rapamycin kinase): involved in, IDA PMID:17142137; IMP PMID:17142137
